# contractures, pterygia, and spondylocarpotarsal fusion syndrome 1B

Organism: Drosophila melanogaster
Source: Alliance of Genome Resources disease annotations
Evidence codes: IEA electronic annotation

A contractures, pterygia, and spondylocarpotarsal fusion syndrome that is characterized by contractures of proximal and distal joints, pterygia involving the neck, elbows, fingers, and/or knees, and variable vertebral, carpal, and tarsal fusions and that has material basis in compound heterozygous mutation in the MYH3 gene on chromosome 17p13.

Associated genes (1):
- Mhc (Myosin heavy chain): implicated via orthology, IEA based on MYH3 (Hsa)

Identifier: DOID:0081322
Synonyms: Autosomal recessive multiple pterygium syndrome; contractures, pterygia, and variable skeletal fusions syndrome 1B; CPSFS1B; CPSKF1B
Parent terms: is a autosomal recessive disease; is a contractures, pterygia, and spondylocarpotarsal fusion syndrome
